Set: Lung v1-L1-Ciliated
Species: Homo sapiens
Database: Enrichr library Azimuth 2023
Set type: marker genes of a cell type
Resource: https://azimuth.hubmapconsortium.org/

Genes (9):
CAPS, CCDC170, CDHR3, CIBAR2, CIMIP1, DNAH6, FANK1, SNTN, ZMYND10
